Organism: Homo sapiens
Source: TFLink, small- and large-scale evidence (part 4 of 5)

Targets, continued:
PHLDA1, PHLDA2, PHLDA3, PHLDB1, PHLDB2, PHLDB3, PHLPP1, PHLPP2, PHOSPHO1, PHOSPHO2, PHPT1, PHRF1, PHTF1, PHTF2, PHYH, PHYHD1, PHYHIP, PHYHIPL, PHYKPL, PI16, PI4K2A, PI4K2B, PI4KA, PI4KB, PIANP,
PIAS1, PIAS2, PIAS3, PIAS4, PIBF1, PICALM, PICK1, PIDD1, PIERCE1, PIERCE2, PIEZO1, PIEZO2, PIF1, PIGA, PIGB, PIGBOS1, PIGC, PIGF, PIGG, PIGH, PIGK, PIGL, PIGM, PIGN, PIGO,
PIGP, PIGQ, PIGS, PIGT, PIGU, PIGV, PIGW, PIGX, PIGY, PIGZ, PIH1D1, PIH1D2, PIK3AP1, PIK3C2A, PIK3C2B, PIK3C3, PIK3CA, PIK3CB, PIK3CD, PIK3IP1, PIK3R1, PIK3R2, PIK3R3, PIK3R4, PIK3R5,
PIK3R6, PIKFYVE, PILRA, PILRB, PIM1, PIM2, PIM3, PIMREG, PIN1, PIN4, PINK1, PINLYP, PINX1, PIP4K2A, PIP4K2B, PIP4K2C, PIP4P1, PIP4P2, PIP5K1A, PIP5K1B, PIP5K1C, PIP5KL1, PIPOX, PIR, PIRT,
PISD, PITHD1, PITPNA, PITPNB, PITPNC1, PITPNM1, PITPNM2, PITPNM3, PITRM1, PITX1, PITX2, PITX3, PIWIL1, PIWIL2, PIWIL3, PIWIL4, PJA1, PJA2, PJVK, PKD1, PKD1L2, PKD2, PKD2L2, PKDCC, PKHD1,
PKHD1L1, PKIA, PKIB, PKIG, PKLR, PKM, PKMYT1, PKN1, PKN2, PKN3, PKNOX1, PKNOX2, PKP1, PKP2, PKP3, PKP4, PLA2G12A, PLA2G12B, PLA2G15, PLA2G1B, PLA2G2A, PLA2G2E, PLA2G2F, PLA2G3, PLA2G4B,
PLA2G4C, PLA2G4D, PLA2G4E, PLA2G6, PLA2R1, PLAA, PLAAT1, PLAAT2, PLAC1, PLAC8, PLAC9, PLAG1, PLAGL1, PLAGL2, PLAT, PLAU, PLAUR, PLB1, PLBD1, PLBD2, PLCB1, PLCB2, PLCB3, PLCB4, PLCD1,
PLCD3, PLCD4, PLCE1, PLCG1, PLCG2, PLCH1, PLCH2, PLCL1, PLCL2, PLCXD1, PLCXD2, PLCXD3, PLD1, PLD2, PLD3, PLD4, PLD6, PLEC, PLEK, PLEK2, PLEKHA1, PLEKHA2, PLEKHA3, PLEKHA4, PLEKHA5,
PLEKHA6, PLEKHA7, PLEKHA8, PLEKHB1, PLEKHB2, PLEKHD1, PLEKHF1, PLEKHF2, PLEKHG1, PLEKHG2, PLEKHG3, PLEKHG4, PLEKHG4B, PLEKHG5, PLEKHG6, PLEKHG7, PLEKHH1, PLEKHH2, PLEKHH3, PLEKHJ1, PLEKHM1, PLEKHM2, PLEKHM3, PLEKHN1, PLEKHO1,
PLEKHO2, PLG, PLGRKT, PLIN1, PLIN2, PLIN3, PLIN4, PLIN5, PLK1, PLK2, PLK3, PLK4, PLK5, PLLP, PLN, PLOD1, PLOD2, PLOD3, PLP1, PLP2, PLPBP, PLPP1, PLPP2, PLPP3, PLPP4,
PLPP5, PLPP6, PLPP7, PLPPR1, PLPPR2, PLPPR3, PLPPR5, PLRG1, PLS1, PLS3, PLSCR1, PLSCR3, PLSCR4, PLTP, PLVAP, PLXDC1, PLXDC2, PLXNA1, PLXNA2, PLXNA3, PLXNA4, PLXNB1, PLXNB2, PLXNB3, PLXNC1,
PLXND1, PM20D1, PM20D2, PMAIP1, PMEL, PMEPA1, PMF1, PMFBP1, PML, PMM1, PMM2, PMP22, PMPCA, PMPCB, PMS1, PMS2, PMVK, PNCK, PNISR, PNKD, PNKP, PNLIPRP1, PNMA1, PNMA2, PNMA3,
PNMA5, PNMA6E, PNMA6F, PNMT, PNN, PNO1, PNOC, PNP, PNPLA2, PNPLA3, PNPLA4, PNPLA5, PNPLA6, PNPLA7, PNPLA8, PNPO, PNPT1, PNRC1, PNRC2, POC1A, POC1B, POC1B-GALNT4, POC5, PODN, PODNL1,
PODXL, PODXL2, POF1B, POFUT1, POFUT2, POFUT3, POFUT4, POGK, POGLUT1, POGLUT2, POGLUT3, POGZ, POLA1, POLA2, POLB, POLD1, POLD2, POLD3, POLD4, POLDIP2, POLDIP3, POLE, POLE2, POLE3, POLE4,
POLG, POLG2, POLH, POLI, POLK, POLL, POLM, POLN, POLQ, POLR1A, POLR1B, POLR1C, POLR1D, POLR1E, POLR1F, POLR1G, POLR1H, POLR2A, POLR2B, POLR2C, POLR2D, POLR2E, POLR2F, POLR2G, POLR2H,
POLR2I, POLR2J, POLR2J3, POLR2K, POLR2L, POLR2M, POLR3A, POLR3B, POLR3C, POLR3D, POLR3E, POLR3F, POLR3G, POLR3GL, POLR3H, POLR3K, POLRMT, POM121, POM121C, POM121L2, POMC, POMGNT1, POMGNT2, POMK, POMP,
POMT1, POMT2, POMZP3, PON2, PON3, POP1, POP4, POP5, POP7, POPDC1, POPDC2, POR, PORCN, POT1, POTEH, POU2AF1, POU2AF2, POU2AF3, POU2F1, POU2F2, POU2F3, POU3F1, POU3F2, POU3F3, POU4F2,
POU5F1, POU5F2, POU6F1, POU6F2, PP2D1, PPA1, PPA2, PPAN, PPARA, PPARD, PPARG, PPARGC1A, PPARGC1B, PPAT, PPCDC, PPCS, PPDPF, PPEF1, PPEF2, PPFIA1, PPFIA2, PPFIA3, PPFIA4, PPFIBP1, PPFIBP2,
PPHLN1, PPIA, PPIB, PPIC, PPID, PPIE, PPIF, PPIG, PPIH, PPIL1, PPIL2, PPIL3, PPIL4, PPIL6, PPIP5K2, PPL, PPM1A, PPM1B, PPM1D, PPM1E, PPM1F, PPM1G, PPM1H, PPM1J, PPM1K,
PPM1L, PPM1M, PPM1N, PPME1, PPOX, PPP1CA, PPP1CB, PPP1CC, PPP1R10, PPP1R11, PPP1R12A, PPP1R12B, PPP1R12C, PPP1R13B, PPP1R13L, PPP1R14A, PPP1R14B, PPP1R14C, PPP1R14D, PPP1R15A, PPP1R15B, PPP1R16A, PPP1R16B, PPP1R18, PPP1R1A,
PPP1R1B, PPP1R1C, PPP1R2, PPP1R21, PPP1R26, PPP1R27, PPP1R2C, PPP1R35, PPP1R36, PPP1R37, PPP1R3B, PPP1R3C, PPP1R3D, PPP1R3E, PPP1R3F, PPP1R3G, PPP1R42, PPP1R7, PPP1R8, PPP1R9A, PPP1R9B, PPP2CA, PPP2CB, PPP2R1A, PPP2R1B,
PPP2R2A, PPP2R2B, PPP2R2D, PPP2R3A, PPP2R3B, PPP2R3C, PPP2R5A, PPP2R5B, PPP2R5C, PPP2R5D, PPP2R5E, PPP3CA, PPP3CB, PPP3CC, PPP3R1, PPP4C, PPP4R1, PPP4R2, PPP4R3A, PPP4R3B, PPP4R4, PPP5C, PPP5D1P, PPP6C, PPP6R1,
PPP6R2, PPP6R3, PPRC1, PPT1, PPT2, PPTC7, PPWD1, PPY, PQBP1, PRAC1, PRAC2, PRADC1, PRAF2, PRAG1, PRAM1, PRAME, PRAP1, PRC1, PRCC, PRCD, PRCP, PRDM1, PRDM10, PRDM11, PRDM12,
PRDM15, PRDM16, PRDM2, PRDM4, PRDM5, PRDM6, PRDM7, PRDM8, PRDM9, PRDX1, PRDX2, PRDX3, PRDX4, PRDX5, PRDX6, PREB, PRELID1, PRELID2, PRELID3A, PRELID3B, PRELP, PREP, PREPL, PREX1, PREX2,
PRH1, PRICKLE1, PRICKLE2, PRICKLE3, PRICKLE4, PRIM1, PRIM2, PRIMPOL, PRKAA1, PRKAA2, PRKAB1, PRKAB2, PRKACA, PRKACB, PRKAG1, PRKAG2, PRKAR1A, PRKAR1B, PRKAR2A, PRKAR2B, PRKCA, PRKCB, PRKCD, PRKCE, PRKCG,
PRKCH, PRKCI, PRKCQ, PRKCSH, PRKCZ, PRKD1, PRKD2, PRKD3, PRKDC, PRKG1, PRKG2, PRKN, PRKRA, PRKRIP1, PRKX, PRLH, PRLHR, PRLR, PRM1, PRMT1, PRMT2, PRMT2IP, PRMT3, PRMT5, PRMT6,
PRMT7, PRMT9, PRND, PRNP, PRNT, PROC, PROCA1, PROCR, PROK1, PROKR1, PROKR2, PROM1, PROM2, PROP1, PRORP, PROS1, PROSER1, PROSER2, PROSER3, PROX1, PROX2, PROZ, PRP4K, PRPF18, PRPF19,
PRPF3, PRPF31, PRPF38A, PRPF38B, PRPF39, PRPF4, PRPF40A, PRPF40B, PRPF6, PRPF8, PRPH, PRPH2, PRPS1, PRPS2, PRPSAP1, PRPSAP2, PRR11, PRR12, PRR13, PRR14, PRR14L, PRR15, PRR15L, PRR16, PRR18,
PRR19, PRR22, PRR25, PRR29, PRR3, PRR34, PRR36, PRR4, PRR5-ARHGAP8, PRR5L, PRR7, PRR9, PRRC1, PRRC2A, PRRC2B, PRRC2C, PRRG1, PRRG2, PRRG3, PRRG4, PRRT1, PRRT1B, PRRT2, PRRT3, PRRT4,
PRRX1, PRRX2, PRSS1, PRSS12, PRSS16, PRSS21, PRSS22, PRSS23, PRSS27, PRSS35, PRSS36, PRSS37, PRSS38, PRSS46P, PRSS48, PRSS50, PRSS51, PRSS53, PRSS54, PRSS56, PRSS8, PRTFDC1, PRTG, PRUNE1, PRUNE2,
PRX, PRXL2A, PRXL2B, PRXL2C, PSAP, PSAT1, PSCA, PSD, PSD2, PSD3, PSD4, PSEN1, PSEN2, PSENEN, PSG11, PSG2, PSG4, PSG5, PSG6, PSG7, PSG8, PSG9, PSIP1, PSKH1, PSKH2,
PSMA1, PSMA2, PSMA3, PSMA4, PSMA5, PSMA6, PSMA7, PSMA8, PSMB1, PSMB10, PSMB11, PSMB2, PSMB3, PSMB4, PSMB5, PSMB6, PSMB7, PSMB8, PSMB9, PSMC1, PSMC2, PSMC3, PSMC3IP, PSMC4, PSMC5,
PSMC6, PSMD1, PSMD10, PSMD11, PSMD12, PSMD13, PSMD14, PSMD2, PSMD3, PSMD4, PSMD5, PSMD6, PSMD7, PSMD8, PSMD9, PSME1, PSME2, PSME3, PSME3IP1, PSME4, PSMF1, PSMG1, PSMG2, PSMG3, PSMG4,
PSORS1C1, PSPC1, PSPH, PSRC1, PSTK, PSTPIP1, PSTPIP2, PTAFR, PTAR1, PTBP1, PTBP2, PTBP3, PTCD1, PTCD2, PTCD3, PTCH1, PTCH2, PTCHD4, PTDSS1, PTDSS2, PTEN, PTER, PTF1A, PTGDR, PTGDR2,
PTGDS, PTGER1, PTGER2, PTGER3, PTGER4, PTGES, PTGES2, PTGES3, PTGES3L, PTGFRN, PTGIS, PTGR1, PTGR2, PTGR3, PTGS1, PTGS2, PTH1R, PTHLH, PTK2, PTK2B, PTK6, PTK7, PTMA, PTMS, PTOV1,
PTP4A1, PTP4A2, PTP4A3, PTPA, PTPDC1, PTPMT1, PTPN1, PTPN11, PTPN12, PTPN13, PTPN14, PTPN18, PTPN2, PTPN21, PTPN22, PTPN23, PTPN3, PTPN4, PTPN5, PTPN6, PTPN7, PTPN9, PTPRA, PTPRB, PTPRC,
PTPRCAP, PTPRD, PTPRE, PTPRF, PTPRG, PTPRH, PTPRJ, PTPRK, PTPRM, PTPRN, PTPRN2, PTPRO, PTPRQ, PTPRS, PTPRT, PTPRU, PTRH1, PTRH2, PTRHD1, PTS, PTTG1, PTTG1IP, PUDP, PUF60, PUM1,
PUM2, PUM3, PURA, PURB, PURG, PUS1, PUS10, PUS3, PUS7, PUS7L, PUSL1, PVALB, PVR, PVRIG, PWP1, PWP2, PWWP2A, PWWP2B, PWWP3A, PXDC1, PXDN, PXDNL, PXK, PXMP2, PXMP4,
PXN, PXT1, PXYLP1, PYCARD, PYCR1, PYCR2, PYCR3, PYGB, PYGL, PYGM, PYGO1, PYGO2, PYM1, PYROXD1, PYROXD2, PYURF, PYY, QARS1, QDPR, QKI, QNG1, QPCT, QPCTL, QPRT, QRFP,
QRFPR, QRICH1, QRICH2, QRSL1, QSER1, QSOX1, QSOX2, QTGAL, QTMAN, QTRT1, QTRT2, R3HCC1, R3HCC1L, R3HDM1, R3HDM2, R3HDM4, RAB10, RAB11A, RAB11B, RAB11FIP1, RAB11FIP2, RAB11FIP3, RAB11FIP4, RAB11FIP5, RAB12,
RAB13, RAB14, RAB15, RAB17, RAB18, RAB19, RAB1A, RAB1B, RAB20, RAB21, RAB22A, RAB23, RAB24, RAB25, RAB26, RAB27A, RAB27B, RAB28, RAB29, RAB2A, RAB2B, RAB30, RAB31, RAB32, RAB33A,
RAB33B, RAB34, RAB35, RAB36, RAB37, RAB39A, RAB39B, RAB3A, RAB3B, RAB3C, RAB3D, RAB3GAP1, RAB3GAP2, RAB3IL1, RAB3IP, RAB40A, RAB40B, RAB40C, RAB41, RAB42, RAB43, RAB4A, RAB4B, RAB5A, RAB5B,
RAB5C, RAB5IF, RAB6A, RAB6B, RAB6D, RAB7A, RAB7B, RAB8A, RAB8B, RAB9A, RAB9B, RABAC1, RABEP1, RABEP2, RABEPK, RABGAP1, RABGAP1L, RABGEF1, RABGGTA, RABGGTB, RABIF, RABL2A, RABL2B, RABL3, RABL6,
RAC1, RAC2, RAC3, RACGAP1, RACK1, RAD1, RAD17, RAD18, RAD21, RAD21L1, RAD23A, RAD23B, RAD50, RAD51, RAD51AP1, RAD51AP2, RAD51B, RAD51C, RAD51D, RAD52, RAD54B, RAD54L, RAD54L2, RAD9A, RAD9B,
RADIL, RADX, RAE1, RAET1E, RAET1G, RAET1L, RAF1, RAG1, RAI1, RAI14, RAI2, RALA, RALB, RALBP1, RALGAPA1, RALGAPA2, RALGAPB, RALGDS, RALGPS1, RALGPS2, RALY, RALYL, RAMAC, RAMP1, RAMP2,
RAMP3, RAN, RANBP1, RANBP10, RANBP17, RANBP2, RANBP3, RANBP6, RANBP9, RANGAP1, RANGRF, RAP1A, RAP1B, RAP1GAP, RAP1GAP2, RAP1GDS1, RAP2A, RAP2B, RAP2C, RAPGEF1, RAPGEF2, RAPGEF3, RAPGEF5, RAPGEF6, RAPGEFL1,
RAPH1, RAPSN, RARA, RARB, RARG, RARRES2, RARS1, RARS2, RASA1, RASA2, RASA3, RASA4, RASAL1, RASAL2, RASAL3, RASD1, RASD2, RASEF, RASGEF1A, RASGEF1B, RASGEF1C, RASGRF1, RASGRF2, RASGRP1, RASGRP2,
RASGRP3, RASGRP4, RASIP1, RASL10B, RASL11A, RASL11B, RASL12, RASSF1, RASSF10, RASSF2, RASSF3, RASSF4, RASSF5, RASSF6, RASSF7, RASSF8, RASSF9, RAVER1, RAVER2, RAX2, RB1, RB1CC1, RBAK, RBAK-RBAKDN, RBBP4,
RBBP5, RBBP6, RBBP7, RBBP8, RBBP8NL, RBBP9, RBCK1, RBFA, RBFOX1, RBFOX2, RBFOX3, RBIS, RBKS, RBL1, RBL2, RBM10, RBM11, RBM12, RBM12B, RBM14, RBM15, RBM15B, RBM17, RBM18, RBM19,
RBM20, RBM22, RBM23, RBM24, RBM25, RBM26, RBM27, RBM28, RBM3, RBM33, RBM34, RBM38, RBM39, RBM4, RBM41, RBM42, RBM43, RBM44, RBM45, RBM46, RBM47, RBM48, RBM4B, RBM5, RBM6,
RBM7, RBM8A, RBMS1, RBMS2, RBMS3, RBMX, RBMX2, RBMXL1, RBP1, RBP5, RBPJ, RBPJL, RBPMS, RBPMS2, RBSN, RBX1, RC3H1, RC3H2, RCAN1, RCAN2, RCAN3, RCBTB1, RCBTB2, RCC1, RCC1L,
RCC2, RCCD1, RCE1, RCHY1, RCL1, RCN1, RCN2, RCN3, RCOR1, RCOR2, RCOR3, RCSD1, RCVRN, RD3, RD3L, RDH10, RDH11, RDH13, RDH14, RDH16, RDH5, RDX, REC114, REC8, RECK,
RECQL, RECQL4, RECQL5, REDIC1, REEP1, REEP2, REEP3, REEP4, REEP5, REEP6, REG4, REL, RELA, RELB, RELCH, RELL1, RELL2, RELN, RELT, RENBP, REPIN1, REPS1, REPS2, RER1, RERE,
RERG, RESF1, RESP18, REST, RET, RETREG1, RETREG2, RETREG3, RETSAT, REV1, REV3L, REX1BD, REXO1, REXO2, REXO4, REXO5, RFC1, RFC2, RFC3, RFC4, RFC5, RFESD, RFFL, RFK, RFLNA,
RFLNB, RFNG, RFPL2, RFPL3, RFPL3S, RFT1, RFTN1, RFWD3, RFX1, RFX2, RFX3, RFX4, RFX5, RFX6, RFX7, RFXANK, RFXAP, RGCC, RGL1, RGL2, RGL3, RGL4, RGMA, RGMB, RGN,
RGP1, RGPD8, RGR, RGS1, RGS10, RGS12, RGS13, RGS14, RGS16, RGS17, RGS19, RGS2, RGS20, RGS22, RGS3, RGS4, RGS5, RGS6, RGS7BP, RGS9, RGS9BP, RGSL1, RHBDD1, RHBDD2, RHBDD3,
RHBDF1, RHBDF2, RHBDL1, RHBDL2, RHBDL3, RHBG, RHCE, RHCG, RHEB, RHEBL1, RHEX, RHNO1, RHOA, RHOB, RHOBTB1, RHOBTB2, RHOBTB3, RHOC, RHOD, RHOF, RHOG, RHOH, RHOQ, RHOT1, RHOT2,
RHOU, RHOV, RHOXF1, RHPN1, RHPN2, RIBC1, RIBC2, RIC1, RIC3, RIC8A, RIC8B, RICTOR, RIDA, RIF1, RIGI, RIIAD1, RILP, RILPL1, RILPL2, RIMBP2, RIMKLA, RIMKLB, RIMOC1, RIMS1, RIMS2,
RIMS3, RIMS4, RIN1, RIN2, RIN3, RING1, RINL, RINT1, RIOK1, RIOK2, RIOK3, RIOX1, RIOX2, RIPK1, RIPK2, RIPK4, RIPOR1, RIPOR2, RIPPLY2, RIPPLY3, RIT1, RITA1, RLF, RLIG1, RLIM,
RLN1, RLN2, RLN3, RMC1, RMDN1, RMDN2, RMDN3, RMI1, RMI2, RMND1, RMND5A, RMND5B, RMP64, RNASE11, RNASE4, RNASE7, RNASE8, RNASEH1, RNASEH2A, RNASEH2B, RNASEH2C, RNASEK, RNASEK-C17orf49, RNASEL, RNASET2,
RND1, RND2, RND3, RNF10, RNF103, RNF11, RNF111, RNF112, RNF113A, RNF114, RNF115, RNF121, RNF122, RNF123, RNF126, RNF128, RNF13, RNF130, RNF135, RNF138, RNF139, RNF14, RNF141, RNF144A, RNF144B,
RNF145, RNF146, RNF149, RNF150, RNF151, RNF152, RNF157, RNF166, RNF167, RNF168, RNF169, RNF170, RNF180, RNF181, RNF182, RNF183, RNF185, RNF186, RNF187, RNF19A, RNF19B, RNF2, RNF20, RNF207, RNF208,
RNF212, RNF213, RNF214, RNF215, RNF216, RNF217, RNF220, RNF222, RNF223, RNF224, RNF225, RNF227, RNF24, RNF25, RNF26, RNF31, RNF32, RNF34, RNF38, RNF39, RNF4, RNF40, RNF41, RNF43, RNF44,
RNF5, RNF6, RNF7, RNF8, RNFT1, RNFT2, RNGTT, RNH1, RNLS, RNMT, RNPC3, RNPEP, RNPEPL1, RNPS1, RO60, ROBO1, ROBO2, ROBO3, ROBO4, ROCK1, ROCK2, ROGDI, ROM1, ROMO1, ROPN1L,
ROR1, ROR2, RORA, RORB, RORC, RP2, RP9, RPA1, RPA2, RPA3, RPAIN, RPAP1, RPAP2, RPAP3, RPE, RPE65, RPEL1, RPF1, RPF2, RPGR, RPGRIP1, RPGRIP1L, RPH3A, RPH3AL, RPIA,
RPL10, RPL10A, RPL10L, RPL11, RPL12, RPL13, RPL13A, RPL14, RPL15, RPL17, RPL17-C18orf32, RPL18, RPL18A, RPL19, RPL21, RPL22, RPL22L1, RPL23, RPL23A, RPL24, RPL26, RPL26L1, RPL27, RPL27A, RPL28,
RPL29, RPL3, RPL30, RPL31, RPL32, RPL34, RPL35, RPL35A, RPL36, RPL36A, RPL36A-HNRNPH2, RPL36AL, RPL37, RPL37A, RPL38, RPL39, RPL39L, RPL3L, RPL4, RPL41, RPL5, RPL6, RPL7, RPL7A, RPL7L1,
RPL8, RPL9, RPLP0, RPLP1, RPLP2, RPN1, RPN2, RPP14, RPP21, RPP25, RPP25L, RPP30, RPP38, RPP40, RPRD1A, RPRD1B, RPRD2, RPRM, RPRML, RPS10, RPS10-NUDT3, RPS11, RPS12, RPS13, RPS14,
RPS15, RPS15A, RPS16, RPS17, RPS18, RPS19, RPS19BP1, RPS2, RPS20, RPS21, RPS23, RPS24, RPS25, RPS26, RPS27, RPS27A, RPS27L, RPS28, RPS29, RPS3, RPS3A, RPS4X, RPS4Y1, RPS5, RPS6,
RPS6KA1, RPS6KA2, RPS6KA3, RPS6KA4, RPS6KA5, RPS6KA6, RPS6KB1, RPS6KB2, RPS6KC1, RPS6KL1, RPS7, RPS8, RPS9, RPSA, RPTOR, RPUSD1, RPUSD2, RPUSD3, RPUSD4, RRAD, RRAGA, RRAGB, RRAGC, RRAGD, RRAS,
RRAS2, RRBP1, RREB1, RRH, RRM1, RRM2, RRM2B, RRN3, RRP1, RRP12, RRP15, RRP1B, RRP36, RRP7A, RRP8, RRP9, RRS1, RSAD1, RSAD2, RSBN1, RSBN1L, RSF1, RSKR, RSL1D1, RSL24D1,
RSPH1, RSPH14, RSPH3, RSPH4A, RSPH6A, RSPH9, RSPO1, RSPO2, RSPO4, RSPRY1, RSRC1, RSRC2, RSRP1, RSU1, RTBDN, RTCA, RTCB, RTEL1, RTEL1-TNFRSF6B, RTF1, RTF2, RTKN, RTKN2, RTL10, RTL3,
RTL4, RTL5, RTL6, RTL8A, RTL8B, RTL8C, RTL9, RTN1, RTN2, RTN3, RTN4, RTN4IP1, RTN4R, RTN4RL1, RTN4RL2, RTP1, RTP3, RTRAF, RTTN, RUBCN, RUBCNL, RUFY1, RUFY2, RUFY3, RUFY4,
RUMY1, RUNDC1, RUNDC3A, RUNDC3B, RUNX1, RUNX1T1, RUNX2, RUNX3, RUSC1, RUSC2, RUSF1, RUVBL1, RUVBL2, RWDD1, RWDD2A, RWDD2B, RWDD3, RWDD4, RXFP1, RXFP3, RXFP4, RXRA, RXRB, RXRG, RXYLT1,
RYBP, RYK, RYR1, RYR2, RYR3, S100A1, S100A10, S100A11, S100A12, S100A13, S100A14, S100A16, S100A2, S100A4, S100A6, S100A7P3, S100A8, S100A9, S100B, S100P, S100PBP, S100Z, S1PR1, S1PR2, S1PR3,
S1PR4, S1PR5, SAAL1, SAC3D1, SACK1A, SACK1B, SACK1D, SACK1E, SACK1F, SACK1G, SACK1H, SACM1L, SACS, SAE1, SAFB, SAFB2, SAG, SAGE1, SALL1, SALL2, SALL4, SAMD10, SAMD11, SAMD12, SAMD13,
SAMD14, SAMD15, SAMD3, SAMD4A, SAMD4B, SAMD8, SAMHD1, SAMM50, SAMSN1, SAMTOR, SANBR, SAP130, SAP18, SAP25, SAP30, SAP30BP, SAP30L, SAPCD1, SAPCD2, SAR1A, SAR1B, SARAF, SARDH, SARM1, SARNP,
SARS1, SARS2, SART1, SART3, SASH1, SASH3, SASS6, SAT1, SAT2, SATB1, SATB2, SATL1, SAV1, SAXO1, SAXO2, SAXO4, SAXO5, SAXO6, SAYSD1, SBDS, SBF1, SBF2, SBK1, SBK2, SBK3,
SBNO1, SBNO2, SBSN, SC5D, SCAF1, SCAF11, SCAF4, SCAF8, SCAI, SCAMP1, SCAMP2, SCAMP3, SCAMP4, SCAMP5, SCAND1, SCAND3, SCAP, SCAPER, SCARA3, SCARA5, SCARB1, SCARB2, SCARF1, SCARF2, SCCPDH,
SCD, SCD5, SCEL, SCFD1, SCFD2, SCG2, SCG3, SCG5, SCGB1C1, SCGB1C2, SCGB1D2, SCGB1D4, SCGB2A1, SCGB2A2, SCGB2B2, SCGB3A2, SCGN, SCHIP1, SCIMP, SCIN, SCLT1, SCLY, SCMH1, SCML1, SCML2,
SCML4, SCN1A, SCN1B, SCN2A, SCN2B, SCN3A, SCN3B, SCN4A, SCN4B, SCN5A, SCN7A, SCN8A, SCN9A, SCNM1, SCNN1A, SCNN1B, SCNN1G, SCO1, SCO2, SCOC, SCP2, SCP2D1, SCPEP1, SCRIB, SCRN1,
SCRN2, SCRN3, SCRT1, SCTR, SCUBE1, SCUBE2, SCUBE3, SCYL1, SCYL2, SCYL3, SDAD1, SDC1, SDC2, SDC3, SDC4, SDCBP, SDCBP2, SDCCAG8, SDE2, SDF2, SDF2L1, SDF4, SDHA, SDHAF1, SDHAF2,
SDHAF3, SDHAF4, SDHB, SDHC, SDHD, SDK1, SDK2, SDR16C5, SDR39U1, SDR42E1, SDS, SDSL, SEC11A, SEC11C, SEC13, SEC14L1, SEC14L2, SEC14L4, SEC14L5, SEC14L6, SEC16A, SEC16B, SEC22A, SEC22B, SEC22C,
SEC23A, SEC23B, SEC23IP, SEC24A, SEC24B, SEC24C, SEC24D, SEC31A, SEC31B, SEC61A1, SEC61A2, SEC61B, SEC61G, SEC62, SEC63, SECISBP2, SECISBP2L, SECTM1, SEH1L, SEL1L, SEL1L2, SEL1L3, SELE, SELENBP1, SELENOF,
SELENOH, SELENOI, SELENOK, SELENOM, SELENON, SELENOO, SELENOP, SELENOS, SELENOT, SELENOV, SELENOW, SELL, SELPLG, SEM1, SEMA3A, SEMA3B, SEMA3C, SEMA3D, SEMA3E, SEMA3F, SEMA3G, SEMA4A, SEMA4B, SEMA4C, SEMA4D,
SEMA4F, SEMA4G, SEMA5A, SEMA5B, SEMA6A, SEMA6B, SEMA6C, SEMA6D, SEMA7A, SEMG1, SENP1, SENP2, SENP3, SENP3-EIF4A1, SENP5, SENP6, SENP7, SENP8, SEPHS1, SEPHS2, SEPSECS, SEPTIN1, SEPTIN10, SEPTIN11, SEPTIN12,
SEPTIN2, SEPTIN3, SEPTIN5, SEPTIN6, SEPTIN7, SEPTIN8, SEPTIN9, SERAC1, SERBP1, SERF2, SERGEF, SERHL2, SERINC1, SERINC2, SERINC3, SERINC4, SERINC5, SERP1, SERPINA1, SERPINA10, SERPINA12, SERPINA3, SERPINA4, SERPINA5, SERPINA7,
SERPINB1, SERPINB13, SERPINB5, SERPINB6, SERPINB8, SERPINB9, SERPINC1, SERPIND1, SERPINE1, SERPINE2, SERPINF1, SERPINF2, SERPING1, SERPINH1, SERPINI1, SERTAD1, SERTAD2, SERTAD3, SERTAD4, SERTM1, SESN1, SESN2, SESN3, SESTD1, SET,
SETBP1, SETD1A, SETD1B, SETD2, SETD3, SETD4, SETD5, SETD6, SETD7, SETD9, SETDB1, SETDB2, SETMAR, SETX, SEZ6, SEZ6L, SEZ6L2, SF1, SF3A1, SF3A2, SF3A3, SF3B1, SF3B2, SF3B3, SF3B4,
SF3B5, SF3B6, SFI1, SFMBT1, SFMBT2, SFN, SFPQ, SFR1, SFRP2, SFRP4, SFRP5, SFSWAP, SFT2D1, SFT2D2, SFT2D3, SFTA2, SFTA3, SFTPA1, SFTPA2, SFTPC, SFTPD, SFXN1, SFXN2, SFXN3, SFXN4,
SFXN5, SGCA, SGCB, SGCE, SGCZ, SGF29, SGIP1, SGK1, SGK2, SGK3, SGMS1, SGMS2, SGO1, SGO2, SGPL1, SGPP1, SGPP2, SGSH, SGSM1, SGSM2, SGSM3, SGTA, SGTB, SH2B1, SH2B2,
SH2B3, SH2D1A, SH2D1B, SH2D2A, SH2D3A, SH2D3C, SH2D4A, SH2D4B, SH2D5, SH2D6, SH2D7, SH3BGR, SH3BGRL, SH3BGRL2, SH3BGRL3, SH3BP1, SH3BP2, SH3BP4, SH3BP5, SH3BP5L, SH3D19, SH3GL1, SH3GL2, SH3GL3, SH3GLB1,
SH3GLB2, SH3KBP1, SH3PXD2A, SH3PXD2B, SH3RF1, SH3RF2, SH3RF3, SH3TC1, SH3TC2, SH3YL1, SHANK1, SHANK2, SHARPIN, SHB, SHBG, SHC1, SHC2, SHC3, SHC4, SHCBP1, SHD, SHE, SHF, SHFL, SHH,
SHISA2, SHISA3, SHISA4, SHISA5, SHISA6, SHISA7, SHISA8, SHISA9, SHISAL2A, SHISAL2B, SHKBP1, SHLD1, SHLD2, SHLD3, SHMT1, SHMT2, SHOC1, SHOC2, SHOX2, SHPK, SHPRH, SHQ1, SHROOM1, SHROOM2, SHROOM3,
SHTN1, SIAE, SIAH1, SIAH2, SIDT1, SIDT2, SIGIRR, SIGLEC11, SIGLEC14, SIGLEC5, SIGLEC6, SIGLEC8, SIGLECL1, SIGMAR1, SIK2, SIK3, SIKE1, SIL1, SIM1, SIM2, SIMC1, SIN3A, SIN3B, SINHCAF, SIPA1,
SIPA1L1, SIPA1L2, SIPA1L3, SIRAL1, SIRAL2, SIRPA, SIRPB1, SIRPB2, SIRPD, SIRPG, SIRT1, SIRT2, SIRT3, SIRT4, SIRT5, SIRT6, SIRT7, SIT1, SIVA1, SIX1, SIX2, SIX3, SIX4, SIX5, SKA1,
SKA2, SKA3, SKAP1, SKAP2, SKI, SKIC2, SKIC3, SKIC8, SKIDA1, SKIL, SKOR1, SKP1, SKP2, SLA, SLAIN1, SLAIN2, SLAMF6, SLAMF7, SLAMF8, SLBP, SLC10A1, SLC10A2, SLC10A3, SLC10A6, SLC10A7,
SLC11A2, SLC12A1, SLC12A2, SLC12A4, SLC12A5, SLC12A6, SLC12A7, SLC12A8, SLC12A9, SLC13A2, SLC13A3, SLC13A4, SLC13A5, SLC14A1, SLC14A2, SLC15A1, SLC15A2, SLC15A3, SLC15A4, SLC16A1, SLC16A10, SLC16A11, SLC16A12, SLC16A13, SLC16A14,
SLC16A2, SLC16A3, SLC16A5, SLC16A6, SLC16A7, SLC16A9, SLC17A3, SLC17A5, SLC17A6, SLC17A7, SLC17A9, SLC18A1, SLC18A3, SLC18B1, SLC19A1, SLC19A2, SLC19A3, SLC1A1, SLC1A2, SLC1A3, SLC1A4, SLC1A5, SLC1A6, SLC1A7, SLC20A1,
SLC20A2, SLC22A10, SLC22A11, SLC22A13, SLC22A14, SLC22A15, SLC22A16, SLC22A17, SLC22A2, SLC22A23, SLC22A31, SLC22A4, SLC22A5, SLC22A7, SLC23A1, SLC23A2, SLC23A3, SLC24A1, SLC24A2, SLC24A3, SLC24A4, SLC25A1, SLC25A10, SLC25A11, SLC25A12,
SLC25A13, SLC25A14, SLC25A15, SLC25A16, SLC25A17, SLC25A18, SLC25A19, SLC25A20, SLC25A21, SLC25A22, SLC25A23, SLC25A24, SLC25A25, SLC25A26, SLC25A27, SLC25A28, SLC25A29, SLC25A3, SLC25A30, SLC25A32, SLC25A33, SLC25A34, SLC25A35, SLC25A36, SLC25A37,
SLC25A38, SLC25A39, SLC25A4, SLC25A40, SLC25A42, SLC25A43, SLC25A44, SLC25A45, SLC25A46, SLC25A48, SLC25A5, SLC25A51, SLC25A53, SLC25A6, SLC26A1, SLC26A11, SLC26A2, SLC26A4, SLC26A5, SLC26A6, SLC26A7, SLC26A8, SLC26A9, SLC27A1, SLC27A2,
SLC27A3, SLC27A4, SLC27A5, SLC27A6, SLC28A3, SLC29A1, SLC29A2, SLC29A3, SLC2A1, SLC2A10, SLC2A11, SLC2A12, SLC2A13, SLC2A2, SLC2A3, SLC2A4, SLC2A4RG, SLC2A5, SLC2A6, SLC2A8, SLC2A9, SLC30A1, SLC30A10, SLC30A2, SLC30A3,
SLC30A4, SLC30A5, SLC30A6, SLC30A7, SLC30A9, SLC31A1, SLC31A2, SLC33A1, SLC33A2, SLC34A1, SLC35A1, SLC35A2, SLC35A3, SLC35A4, SLC35A5, SLC35B1, SLC35B2, SLC35B3, SLC35B4, SLC35C1, SLC35D1, SLC35D2, SLC35D3, SLC35D4, SLC35E1,
SLC35E2A, SLC35E2B, SLC35E3, SLC35E4, SLC35F1, SLC35F2, SLC35F3, SLC35F5, SLC35F6, SLC35G1, SLC35G2, SLC35H1, SLC36A1, SLC36A2, SLC36A3, SLC36A4, SLC37A1, SLC37A2, SLC37A3, SLC38A1, SLC38A10, SLC38A11, SLC38A12, SLC38A2, SLC38A3,
SLC38A4, SLC38A5, SLC38A6, SLC38A7, SLC38A8, SLC38A9, SLC39A1, SLC39A10, SLC39A11, SLC39A13, SLC39A14, SLC39A2, SLC39A3, SLC39A4, SLC39A6, SLC39A7, SLC39A8, SLC39A9, SLC3A2, SLC40A1, SLC41A1, SLC41A2, SLC41A3, SLC43A1, SLC43A2,
SLC44A1, SLC44A2, SLC44A3, SLC44A4, SLC45A1, SLC45A2, SLC45A3, SLC45A4, SLC46A1, SLC46A2, SLC46A3, SLC47A1, SLC47A2, SLC48A1, SLC49A3, SLC49A4, SLC4A10, SLC4A11, SLC4A1AP, SLC4A2, SLC4A3, SLC4A4, SLC4A5, SLC4A7, SLC4A8,
SLC4A9, SLC50A1, SLC51A, SLC51B, SLC52A2, SLC52A3, SLC5A10, SLC5A11, SLC5A2, SLC5A3, SLC5A5, SLC5A6, SLC5A7, SLC5A9, SLC60A1, SLC60A2, SLC61A1, SLC66A1, SLC66A1LP, SLC66A2, SLC66A3, SLC67A1, SLC67A1-AS, SLC67A2, SLC68A1,
SLC6A1, SLC6A12, SLC6A13, SLC6A14, SLC6A16, SLC6A17, SLC6A19, SLC6A20, SLC6A3, SLC6A4, SLC6A5, SLC6A6, SLC6A7, SLC6A8, SLC6A9, SLC71A1, SLC71A2, SLC71A3P, SLC75A1, SLC7A1, SLC7A10, SLC7A11, SLC7A2, SLC7A4, SLC7A5,
SLC7A6, SLC7A6OS, SLC7A7, SLC7A8, SLC7A9, SLC8A1, SLC8A2, SLC8A3, SLC8B1, SLC9A1, SLC9A2, SLC9A4, SLC9A5, SLC9A6, SLC9A7, SLC9A8, SLC9B1, SLC9B2, SLC9D1, SLCO1A2, SLCO2B1, SLCO3A1, SLCO4A1, SLCO4C1, SLCO5A1,
SLCO6A1, SLF1, SLF2, SLFN11, SLFN12L, SLFN13, SLFN5, SLFNL1, SLIRP, SLIRP-OT1, SLIT1, SLIT2, SLIT3, SLITRK2, SLITRK5, SLK, SLMAP, SLN, SLPI, SLTM, SLU7, SLURP1, SLURP2, SLX4, SLX4IP,
SLX9, SMAD1, SMAD2, SMAD3, SMAD4, SMAD5, SMAD6, SMAD7, SMAD9, SMAGP, SMAP1, SMAP2, SMARCA1, SMARCA2, SMARCA4, SMARCA5, SMARCAD1, SMARCAL1, SMARCB1, SMARCC1, SMARCC2, SMARCD1, SMARCD2, SMARCD3, SMARCE1,
SMC1A, SMC1B, SMC2, SMC3, SMC4, SMC5, SMC6, SMCHD1, SMCO2, SMCO4, SMCP, SMCR8, SMDT1, SMG1, SMG5, SMG6, SMG7, SMG8, SMG9, SMIM1, SMIM10, SMIM10L1, SMIM10L2A, SMIM10L2B, SMIM12,
SMIM13, SMIM14, SMIM15, SMIM19, SMIM20, SMIM22, SMIM23, SMIM26, SMIM29, SMIM30, SMIM32, SMIM35, SMIM36, SMIM39, SMIM43, SMIM5, SMIM7, SMIM8, SMIM9, SMKR1, SMLR1, SMN1, SMNDC1, SMO, SMOC2,
SMOX, SMPD1, SMPD2, SMPD3, SMPD4, SMPDL3A, SMPDL3B, SMS, SMTN, SMTNL2, SMU1, SMUG1, SMURF1, SMURF2, SMYD2, SMYD3, SMYD4, SMYD5, SNAI1, SNAI2, SNAI3, SNAP23, SNAP25, SNAP29, SNAP47,
SNAP91, SNAPC1, SNAPC2, SNAPC3, SNAPC4, SNAPC5, SNAPIN, SNCA, SNCB, SNCG, SND1, SNED1, SNF8, SNIP1, SNN, SNORC, SNPH, SNRK, SNRNP200, SNRNP25, SNRNP27, SNRNP35, SNRNP40, SNRNP48, SNRNP70,
SNRPA, SNRPA1, SNRPB, SNRPB2, SNRPC, SNRPD1, SNRPD2, SNRPD3, SNRPE, SNRPF, SNRPG, SNTA1, SNTB1, SNTB2, SNTG1, SNTG2, SNU13, SNUPN, SNURF, SNW1, SNX1, SNX10, SNX11, SNX12, SNX13,
SNX14, SNX15, SNX16, SNX17, SNX18, SNX19, SNX2, SNX21, SNX22, SNX24, SNX25, SNX27, SNX29, SNX3, SNX30, SNX31, SNX32, SNX33, SNX4, SNX5, SNX6, SNX7, SNX8, SNX9, SOAT1,
SOAT2, SOBP, SOCS1, SOCS2, SOCS3, SOCS4, SOCS5, SOCS6, SOCS7, SOD1, SOD2, SOFU1, SOHLH2, SON, SORBS1, SORBS2, SORBS3, SORCS1, SORCS2, SORCS3, SORD, SORL1, SORT1, SOS1, SOS2,
SOST, SOSTDC1, SOWAHA, SOWAHB, SOWAHC, SOWAHD, SOX1, SOX11, SOX12, SOX13, SOX18, SOX2, SOX21, SOX5, SOX6, SOX7, SOX8, SOX9, SP1, SP100, SP110, SP140, SP140L, SP2, SP3,
SP4, SP5, SP6, SP7, SP8, SPA17, SPAAR, SPACA3, SPACA5, SPACA6, SPACA9, SPACDR, SPAG1, SPAG16, SPAG17, SPAG4, SPAG5, SPAG6, SPAG7, SPAG8, SPAG9, SPAM1, SPANXB1, SPARC, SPARCL1,
SPART, SPAST, SPATA1, SPATA12, SPATA13, SPATA17, SPATA18, SPATA2, SPATA20, SPATA21, SPATA22, SPATA24, SPATA2L, SPATA3, SPATA31F1, SPATA31H1, SPATA33, SPATA4, SPATA6, SPATA7, SPATA9, SPATC1, SPATC1L, SPATS1, SPATS2,
SPATS2L, SPC24, SPC25, SPCS1, SPCS2, SPCS3, SPDEF, SPDL1, SPDYA, SPDYC, SPDYE4, SPECC1, SPECC1L, SPEF1, SPEF2, SPEG, SPEM1, SPEM3, SPEN, SPESP1, SPG11, SPG21, SPG7, SPHK1, SPHK2,
SPI1, SPIB, SPICE1, SPIDR, SPIN1, SPIN2B, SPIN3, SPIN4, SPINDOC, SPINK1, SPINK2, SPINK4, SPINK5, SPINK7, SPINK9, SPINT1, SPINT2, SPINT4, SPIRE1, SPIRE2, SPMAP2, SPMAP2L, SPMIP3, SPMIP4, SPMIP5,
SPMIP6, SPMIP8, SPMIP9, SPN, SPNS1, SPNS2, SPNS3, SPO11, SPOCD1, SPOCK1, SPOCK2, SPON2, SPOP, SPOPL, SPOUT1, SPP1, SPPL2A, SPPL2B, SPPL3, SPR, SPRED1, SPRED2, SPRED3, SPRING, SPRR2D,
SPRR2F, SPRR2G, SPRR3, SPRTN, SPRY1, SPRY2, SPRY3, SPRY4, SPRYD3, SPRYD4, SPRYD7, SPSB1, SPSB2, SPSB3, SPSB4, SPTAN1, SPTB, SPTBN1, SPTBN2, SPTBN4, SPTBN5, SPTLC1, SPTLC2, SPTLC3, SPTSSA

Transcription factor: ZNF143 (zinc finger protein 143)
